Organism: Mus musculus
Source: miEAA, GO Annotations indirect mature

microRNAs (46):
mmu-miR-1188-5p, mmu-miR-1195, mmu-miR-1199-5p, mmu-miR-129-5p, mmu-miR-136-5p, mmu-miR-139-5p, mmu-miR-149-5p, mmu-miR-15a-5p, mmu-miR-1894-5p, mmu-miR-1896, mmu-miR-1962, mmu-miR-216b-5p, mmu-miR-24-3p, mmu-miR-26a-5p, mmu-miR-3058-5p, mmu-miR-3064-5p, mmu-miR-3082-5p, mmu-miR-3085-3p, mmu-miR-3089-5p, mmu-miR-30a-5p, mmu-miR-30b-5p, mmu-miR-30c-5p, mmu-miR-30d-5p, mmu-miR-30e-5p, mmu-miR-3106-5p,
mmu-miR-3473c, mmu-miR-362-5p, mmu-miR-384-5p, mmu-miR-3961, mmu-miR-466b-3p, mmu-miR-466c-3p, mmu-miR-466p-3p, mmu-miR-485-5p, mmu-miR-5098, mmu-miR-5135, mmu-miR-546, mmu-miR-654-3p, mmu-miR-665-3p, mmu-miR-693-5p, mmu-miR-694, mmu-miR-709, mmu-miR-743a-3p, mmu-miR-743b-3p, mmu-miR-758-3p, mmu-miR-759, mmu-miR-804

microRNA set: mannosyltransferase activity (GO:0000030)
